# dopaminergic neuron axon guidance

Organism: Canis lupus familiaris
Source: Gene Ontology annotations
Aspect: biological process
Evidence codes: IEA electronic annotation

The chemotaxis process that directs the migration of an axon growth cone of a dopaminergic neuron to a specific target site in response to a combination of attractive and repulsive cues.

Genes annotated directly (1):
- FZD3 (frizzled class receptor 3): involved in, IEA

Further genes annotated to more specific terms (1):
WNT5A

Identifier: GO:0036514
Synonyms: DA axon guidance; dopaminergic axon guidance; mdDA axon guidance
Parent terms: is a axon guidance
Child terms with annotated genes: chemorepulsion of dopaminergic neuron axon (1)
